Nostoc ellipsosporum: curated Gene Ontology annotations
Source: UniProt-GOA
Evidence codes: IDA direct assay

regulation of defense response to virus (biological process, GO:0050688)
- P81180 (Cyanovirin-N): involved in, IDA PMID:9210678

carbohydrate binding (molecular function, GO:0030246)
- P81180: enables, IDA PMID:12110688

oligosaccharide binding (molecular function, GO:0070492)
- P81180: enables, IDA PMID:12878514; enables, IDA PMID:12719006; enables, IDA PMID:16809348
